nephronophthisis 3
Xenopus tropicalis, Alliance of Genome Resources disease annotations

A nephronophthisis that has material basis in homozygous or compound heterozygous mutation in the NPHP3 gene on chromosome 3q22.

Identifier: DOID:0111114
Synonyms: adolescent nephronophthisis; NPH3; NPHP3
Parent terms: is a nephronophthisis
Evidence codes: IEA electronic annotation

Associated genes (1):
- nphp3 (nephronophthisis 3 (adolescent)): implicated via orthology, IEA based on NPHP3 (Hsa), Nphp3 (Mmu)
